# adherens junction organization (GO:0034332)

Organism: Drosophila melanogaster
Source: FlyEnrichr library GO Biological Process 2018
Set type: genes annotated to a Gene Ontology biological process

Genes (27):
alpha-Cat aPKC awd baz CadN2 CG10702 cindr crb Csk Magi obe p120ctn Patj PDZ-GEF Rab11 Rac1 Rac2 Rap1 Rho1 RhoGAP5A rl shi sna Src42A Src64B
Tbcd Traf4
